Organism: Homo sapiens
Source: Enrichr library Rare Diseases AutoRIF ARCHS4 Predictions
Set type: genes associated with a disease
Resource: https://amp.pharm.mssm.edu/geneshot/

Genes (200):
ABAT, ABCA2, ADAM11, ADGRB2, ADGRL1, ADORA1, AGAP2, AK5, APBA1, APBB1, APLP1, ARHGEF4, ARNT2, ASPNAT, ATP1A3, ATP1B2, ATP2B2, ATP2B3, B3GAT1, B4GAT1, BRSK1, BRSK2, BSN, CA11, CABP1,
CADM2, CADM3, CADM4, CALM3, CAMK2A, CAMK2B, CAMK2N1, CAMKK2, CARNS1, CASKIN1, CEND1, CHD5, CHN1, CHRM1, CLIP3, CLSTN3, CNP, CNTNAP1, CPLX1, CPLX2, CPNE6, DIRAS1, DIRAS2, DLG2, DLG4,
DLGAP1, DNAJB2, DNAJC6, DNM1, DOCK3, ENO2, EPB41L1, FAIM2, FAM131B, FAM163B, FAM168A, FBXL16, FBXO2, GABBR1, GABRA1, GABRD, GALNT17, GAS7, GDI1, GNAO1, GPRC5B, GRIN1, GRIN2A, HCN2, HPCA,
HPCAL4, IDS, IGSF8, IQSEC3, JPH3, JPH4, KCNA2, KCNC1, KCNH3, KCNJ10, KCNJ4, KCNJ9, KCNQ2, KCNS1, KCNT1, KIAA0513, KIF1A, KIF1B, KIF3C, KIF5A, KLC2, KNDC1, LGI3, LMTK3, LYNX1,
MAP1A, MAP3K10, MAPK8IP1, MAPK8IP2, MAPRE3, MAPT, MCF2L, MGAT5B, MTSS2, MTURN, NAPB, NCDN, NCS1, NDRG2, NDRG4, NFASC, NGEF, NPTX1, NPTXR, NRGN, NRXN2, NYAP1, OLFM1, PACSIN1, PAQR6,
PCDHGC5, PDZD4, PEX5L, PHF24, PHYHIP, PIANP, PLEKHB1, PLP1, PNMA8B, PPFIA3, PPFIA4, PPP2R2C, PREPL, PRKAR1B, PRKCZ, PRRT2, PSD, RAB3A, RAB6B, RAP1GAP, RAPGEF4, RASGRF1, RIMS3, RP5-1187M17.10, RPH3A,
RUNDC3A, SCAMP5, SCN2B, SEPTIN3, SEPTIN4, SEPTIN5, SLC12A5, SLC17A7, SLC1A2, SLC22A17, SLC25A23, SLC6A1, SLC6A17, SLC6A7, SLC8A2, SNAP25, SNAP91, SNCB, SNPH, SPTAN1, SPTBN2, SPTBN4, SRCIN1, STMN3, STX1B,
STXBP1, SULT4A1, SV2A, SV2B, SYN1, SYN2, SYNGR1, SYP, SYT1, SYT11, TEF, THRA, TMEM151A, TMEM151B, TMEM235, TMEM59L, TMOD2, TOLLIP, TPPP, TUBB4A, UNC13A, UNC5A, VAMP2, VSNL1, YWHAG

Set: Infantile apnea
